Organism: Homo sapiens
Source: miEAA, TransmiR Transcription factors precursor

microRNAs (24):
hsa-mir-12136 hsa-mir-1288 hsa-mir-186 hsa-mir-195 hsa-mir-3192 hsa-mir-3655 hsa-mir-4295 hsa-mir-4485 hsa-mir-4530 hsa-mir-4727 hsa-mir-4738 hsa-mir-497 hsa-mir-5087 hsa-mir-648 hsa-mir-6755 hsa-mir-6766 hsa-mir-6769a hsa-mir-6784 hsa-mir-6799 hsa-mir-6834 hsa-mir-6873 hsa-mir-6877 hsa-mir-6884 hsa-mir-7-3

microRNA set: C17orf49
